PMC5347768-oncotarget-07-83270-s002.docx-0-MTOR MTOR
Homo sapiens, Enrichr library Rummagene kinases

Study: PMC5347768
Set type: gene sets mined from supplementary tables of open-access papers
Resource: https://rummagene.com/

Genes (39):
MTR, MTRR, MUC1, MUTYH, MYB, MYCL, MYCLP1, MYCN, MYD88, MYH11, MYH9, NBN, NCOA1, NCOA2, NCOA4, NF1, NF2, NFE2L2, NFKB1, NFKB2, NIN, NKX2-1, NLRP1, NOTCH1, NOTCH2,
NOTCH4, NPM1, NRAS, NSD1, NTRK1, NTRK3, NUMA1, NUP214, NUP98, PAK3, PALB2, PARP1, PAX3, PAX5
